# PCNA

Organism: Homo sapiens
Source: Harmonizome dataset Hub Proteins Protein-Protein Interactions
Set type: hub protein
Association: protein-hub protein associations from aggregated protein-protein interaction data
Measurement: association by data aggregation

proliferating cell nuclear antigen. The protein encoded by this gene is found in the nucleus and is a cofactor of DNA polymerase delta. The encoded protein acts as a homotrimer and helps increase the processivity of leading strand synthesis during DNA replication. In response to DNA damage, this protein is ubiquitinated and is involved in the RAD6-dependent DNA repair pathway. Two transcript variants encoding the same protein have been found for this gene. Pseudogenes of this gene have been described on chromosome 4 and on the X chromosome. [provided by RefSeq, Jul 2008] (NCBI Entrez Gene Database, 5111)

Genes (135):
- AIRE (autoimmune regulator)
- ANXA2 (annexin A2)
- APEX1 (apurinic/apyrimidinic endodeoxyribonuclease 1)
- APEX2 (apurinic/apyrimidinic endodeoxyribonuclease 2)
- ATAD5 (ATPase family AAA domain containing 5)
- BARD1 (BRCA1 associated RING domain 1)
- BAZ1B (bromodomain adjacent to zinc finger domain 1B)
- CCL2 (C-C motif chemokine ligand 2)
- CCNA2 (cyclin A2)
- CCNB1 (cyclin B1)
- CCNB2 (cyclin B2)
- CCND1 (cyclin D1)
- CCND3 (cyclin D3)
- CCNO (cyclin O)
- CDAN1 (codanin 1)
- CDC25C (cell division cycle 25C)
- CDC6 (cell division cycle 6)
- CDK1 (cyclin dependent kinase 1)
- CDK2 (cyclin dependent kinase 2)
- CDK4 (cyclin dependent kinase 4)
- CDK5 (cyclin dependent kinase 5)
- CDK6 (cyclin dependent kinase 6)
- CDKN1A (cyclin dependent kinase inhibitor 1A)
- CDKN1C (cyclin dependent kinase inhibitor 1C)
- CDT1 (chromatin licensing and DNA replication factor 1)
- CHAF1A (chromatin assembly factor 1 subunit A)
- CHEK1 (checkpoint kinase 1)
- CHTF18 (chromosome transmission fidelity factor 18)
- CHTF8 (chromosome transmission fidelity factor 8)
- CLSPN (claspin)
- CSTF1 (cleavage stimulation factor subunit 1)
- CUL4A (cullin 4A)
- DDB1 (damage specific DNA binding protein 1)
- DDX11 (DEAD/H-box helicase 11)
- DHX9 (DExH-box helicase 9)
- DMAP1 (DNA methyltransferase 1 associated protein 1)
- DNMT1 (DNA methyltransferase 1)
- DNTT (DNA nucleotidylexotransferase)
- DNTTIP2 (deoxynucleotidyltransferase terminal interacting protein 2)
- DSCC1 (DNA replication and sister chromatid cohesion 1)
- EGFR (epidermal growth factor receptor)
- EIF1B (eukaryotic translation initiation factor 1B)
- ELP3 (elongator acetyltransferase complex subunit 3)
- EP300 (EP300 lysine acetyltransferase)
- EPB41 (erythrocyte membrane protein band 4.1)
- ERCC5 (ERCC excision repair 5, endonuclease)
- EXO1 (exonuclease 1)
- FAN1 (FANCD2 and FANCI associated nuclease 1)
- FANCA (FA complementation group A)
- FANCE (FA complementation group E)
- FANCL (FA complementation group L)
- FEN1 (flap structure-specific endonuclease 1)
- FSCN1 (fascin actin-bundling protein 1)
- FTSJ1 (FtsJ RNA 2'-O-methyltransferase 1)
- GADD45A (growth arrest and DNA damage inducible alpha)
- GADD45B (growth arrest and DNA damage inducible beta)
- GADD45G (growth arrest and DNA damage inducible gamma)
- HDAC1 (histone deacetylase 1)
- HLA-C (major histocompatibility complex, class I, C)
- HLTF (helicase like transcription factor)
- HUS1 (HUS1 checkpoint clamp component)
- IKBKE (inhibitor of nuclear factor kappa B kinase subunit epsilon)
- IL17RB (interleukin 17 receptor B)
- IL2RA (interleukin 2 receptor subunit alpha)
- ING1 (inhibitor of growth family member 1)
- ING2 (inhibitor of growth family member 2)
- KCTD13 (potassium channel tetramerization domain containing 13)
- KMT5A (lysine methyltransferase 5A)
- LIG1 (DNA ligase 1)
- MAP1LC3A (microtubule associated protein 1 light chain 3 alpha)
- MAP1LC3B (microtubule associated protein 1 light chain 3 beta)
- MBD1 (methyl-CpG binding domain protein 1)
- MCC (MCC regulator of Wnt signaling pathway)
- MCL1 (MCL1 apoptosis regulator, BCL2 family member)
- MGMT (O-6-methylguanine-DNA methyltransferase)
- MME (membrane metalloendopeptidase)
- MSH2 (mutS homolog 2)
- MSH3 (mutS homolog 3)
- MSH6 (mutS homolog 6)
- MUTYH (mutY DNA glycosylase)
- MYBBP1A (MYB binding protein 1a)
- NEDD8 (NEDD8 ubiquitin like modifier)
- NONO (non-POU domain containing octamer binding)
- OTUB1 (OTU deubiquitinase, ubiquitin aldehyde binding 1)
- PARP1 (poly(ADP-ribose) polymerase 1)
- PCLAF (PCNA clamp associated factor)
- PCNA (proliferating cell nuclear antigen)
- PMS2 (PMS1 homolog 2, mismatch repair system component)
- POLB (DNA polymerase beta)
- POLD1 (DNA polymerase delta 1, catalytic subunit)
- POLD2 (DNA polymerase delta 2, accessory subunit)
- POLD3 (DNA polymerase delta 3, accessory subunit)
- POLD4 (DNA polymerase delta 4, accessory subunit)
- POLDIP2 (DNA polymerase delta interacting protein 2)
- POLE (DNA polymerase epsilon, catalytic subunit)
- POLH (DNA polymerase eta)
- POLI (DNA polymerase iota)
- POLK (DNA polymerase kappa)
- POLL (DNA polymerase lambda)
- POLM (DNA polymerase mu)
- PPP1CA (protein phosphatase 1 catalytic subunit alpha)
- PPP1CC (protein phosphatase 1 catalytic subunit gamma)
- PRKDC (protein kinase, DNA-activated, catalytic subunit)
- PTMA (prothymosin alpha)
- PTP4A3 (protein tyrosine phosphatase 4A3)
- RAD17 (RAD17 checkpoint clamp loader component)
- RAD18 (RAD18 E3 ubiquitin protein ligase)
- RAD9A (RAD9 checkpoint clamp component A)
- RBBP8 (RB binding protein 8, endonuclease)
- RELA (RELA proto-oncogene, NF-kB subunit)
- RFC1 (replication factor C subunit 1)
- RFC2 (replication factor C subunit 2)
- RFC3 (replication factor C subunit 3)
- RFC4 (replication factor C subunit 4)
- RFC5 (replication factor C subunit 5)
- RPA1 (replication protein A1)
- RPS27A (ribosomal protein S27a)
- RUVBL2 (RuvB like AAA ATPase 2)
- SEC23IP (SEC23 interacting protein)
- SETDB1 (SET domain bifurcated histone lysine methyltransferase 1)
- SETMAR (SET and mariner transposase domain methyltransferase)
- SMARCA4 (SWI/SNF related BAF chromatin remodeling complex subunit ATPase 4)
- SUB1 (SUB1 regulator of transcription)
- TCOF1 (treacle ribosome biogenesis factor 1)
- TIMELESS (timeless circadian regulator)
- TRAF6 (TNF receptor associated factor 6)
- TSC22D1 (TSC22 domain family member 1)
- UBB (ubiquitin B)
- UBC (ubiquitin C)
- UNG (uracil DNA glycosylase)
- WRN (WRN RecQ like helicase)
- XRCC1 (X-ray repair cross complementing 1)
- XRCC5 (X-ray repair cross complementing 5)
- XRCC6 (X-ray repair cross complementing 6)
- YBX1 (Y-box binding protein 1)

Link: http://www.ncbi.nlm.nih.gov/gene/5111
